# PRRX1 (paired related homeobox 1)

Organism: Homo sapiens
Source: ChEA3 tissue library, adipose
Content: genes co-expressed with the factor in samples of this tissue

Co-expressed genes (300):
CD109, CTSK, MYO1B, UBE2D3P3, IFT80, AHNAK2, CNGA3, RFX8, COLEC12, SOCS5, RP11-81B10.2, MYOF, RP11-100E13.3, HMCN1, PDGFRA, FAM216B, HEPHL1, SCARA3, FRMD6, ATP8B2, MTCL1, ARMC9, SLC7A14, NFATC4, CSMD2,
SNX9, ATL1, RASSF8, SYNJ2, DPP4, SEC31A, FAM20A, LRP11, COL6A3, FAP, ADAM10, FKBP9, TMEM65, MYO1E, ITGB3, CLDN11, SPRED1, ADAMTSL1, LTBP2, ETV1, SSX2IP, ANKRD28, TMEM92, ADAMTS14, GPR161,
RP11-95P9.1, SLC43A3, FAM133CP, PDP1, LRCH2, BRINP1, MARCKS, BICC1, HSPE1P26, KITLG, RBFOX2, NIBAN1, UTP25, ZCCHC14, COL14A1, BNC2, DNAJC13, KCND2, TSHZ3, MAN2A1, PRKG2, ZBTB38, BEND6, RP11-432B6.1, PRRC1,
MAP1A, SH3PXD2B, RP11-792A8.3, SYT11, FZD1, FAM114A1, CDH11, PTGFR, RP11-21M7.2, DNMT3B, CNIH3, SP8, ARHGAP24, PLEKHG4, PI4K2B, FAM180A, VCAN, CNTN3, TRPM7, TCF12, OLFML3, CARM1LP, DPY19L3, PAQR3, CAMK2D,
OSBPL3, MMP2, OSBPL8, ATP8B1, RALGPS2, KIFAP3, DOCK10, TNFRSF19, ITGA10, PAMR1, RP1-305G21.1, INSYN2B, C14orf132, SGTB, AK5, SACS, STT3B, ZSCAN23, VIM, TUBB3, GNB4, TPM4, ZZZ3, PRTFDC1, TMOD3,
DAB2, WDFY1, TBCAP2, TWSG1, ITGA4, C10orf55, ENAH, PRDM4, PCNX4, ACVR1, HDLBP, STAT2, KLF12, NT5E, DPYSL3, SOCS6, PCDHGC5, AXL, ITPR3, MTMR11, PDGFRB, GRIK1, IFNE, ZEB1, CDK17,
SLC35F5, SEMA5A, ZBTB24, TRIO, ANGPTL3, FAM204CP, MAP4K4, RPSAP52, CTHRC1, SLC9A7, PRKG1, ITGAV, MAP4K5, PDE7B, SLC22A15, ADAMTS6, GPSM2, HYCC1, HS3ST3A1, PRXL2C, IFT81, ZNF618, CLTC, TXNDC15, RP11-3K24.3,
AHRR, DYNC2H1, SGIP1, DOCK7, OLFML2B, B3GALNT1, RP11-123C21.3, PLPP3, SLIT2, SMARCAD1, DSEL, ZNF516, LTBP1, CEP170, SNX18, CACNA1C, RP1-290F12.3, SNED1, ZNF300, MASP1, KDELR2, RGS17, PLXNA1, GMPS, TP53BP1,
STAG1, CDC27, KIF26B, TRIM2, GNG12, STX2, TRERF1, STAM2, UBTD2, PPP2R3A, C1GALT1, NRAS, IL7, APPL2, DYNLT4, SERTAD2, ZDHHC13, KIAA1549L, CAPN2, ATP11C, LMAN1, TMEM87B, HACD4, FSCN1, S1PR2,
MSANTD3, GALNT12, TBC1D23, C17orf78, NIPAL2, SPCS3, ADAM12, KCNK2, RUNX1, MBOAT2, BBS7, AADAT, GOLIM4, LAMA1, NCOA3, POGLUT3, ARHGAP12, ARL13B, FRMD5, CLIP2, CTD-2375G15.1, BCAT1, MAP3K7, PAQR8, HEPH,
ADAM9, TRAM1, STXBP5, BARD1, CH17-164J11.1, RBMS1, CCDC6, CUL4A, BACH1, CHIC1, CHML, SS18, AC108463.2, HTR7P1, HS2ST1, VAT1, KIAA0753, ARMCX2, SLC26A2, BASP1, RIN1, BRCA2, ADAM33, PPFIBP1, PLIN3,
C18orf54, SPATA12, COPA, CDK14, PARP4, PTGIS, EXOG, TRAM2, BIVM, SLC38A2, CHM, SPIN1, MINDY2, ACTR3, F2RL1, SLC4A7, ZNF730, NUDT21, TEX10, ACKR4, REV3L, ACTBP7, EFCAB7, TPP2, GLT8D1
